Zinc finger protein Aiolos (IKZF3)
Therapeutic Target Database, clinical trial target

Gene: IKZF3
Synonyms: Ikaros family zinc finger protein 3
Function: Transcription factor that plays an important role in the regulation of lymphocyte differentiation. Plays an essential role in regulation of B-cell differentiation, proliferation and maturation to an effector state. Involved in regulating BCL2 expression and controlling apoptosis in T-cells in an IL2-dependent manner. {ECO:0000269|PubMed:10369681, ECO:0000269|PubMed:34155405}.

Drugs by highest clinical status
Phase 1: NX-2127
